Organism: Xenopus tropicalis
Source: Alliance of Genome Resources disease annotations
Evidence codes: IEA electronic annotation

Associated genes (1):
- col2a1 (collagen, type II, alpha 1): implicated via orthology, IEA based on COL2A1 (Hsa)

Disease: spondylometaphyseal dysplasia Algerian type
A spondylometaphyseal dysplasia characterized by a short trunk and severe genu valgum and that has material basis in heterozygous mutation in the COL2A1 gene on chromosome 12q13.
Identifier: DOID:0112296
Synonyms: SMDALG; spondylometaphyseal dysplasia, Schmidt type; spondylometaphyseal dysplasia with severe genu valgum
Parent terms: is a spondylometaphyseal dysplasia
